GO term: presynaptic modulation of chemical synaptic transmission
Species: Homo sapiens
Database: Gene Ontology annotations
Description: Any process, acting in the presynapse that results in modulation of chemical synaptic transmission.
Identifier: GO:0099171
Parent terms: is a modulation of chemical synaptic transmission
Child terms with annotated genes: regulation of presynaptic dense core granule exocytosis (1); regulation of protein catabolic process at presynapse, modulating synaptic transmission (1); regulation of translation at presynapse, modulating synaptic transmission (3)
Aspect: biological process
Evidence codes: EXP inferred from experiment; IBA biological aspect of ancestor; IDA direct assay; IEA electronic annotation; IMP mutant phenotype

Genes annotated directly (4):
- CHRNA1 (cholinergic receptor nicotinic alpha 1 subunit): involved in, IBA
- CHRNA2 (cholinergic receptor nicotinic alpha 2 subunit): involved in, IBA
- CHRNA3 (cholinergic receptor nicotinic alpha 3 subunit): involved in, IBA
- GSK3B (glycogen synthase kinase 3 beta): involved in, EXP (occurs in glutamatergic synapse; occurs in hippocampal formation) PMID:17989287; IDA (occurs in glutamatergic synapse; occurs in hippocampal formation) PMID:17989287; IMP (occurs in glutamatergic synapse; occurs in hippocampal formation) PMID:17989287

Genes annotated directly: involved in, IEA (28):
ADCY1, ADORA2A, ADORA2B, ADORA3, ADRA2A, APBA2, BACE1, CHRD, CHRM2, DGKI, DRD1, DRD2, GIPC1, GLRA3, GRIN3A, GRM2, GRM7, HIP1, HTR2A, LAMP5, MYO6, NGFR, NOG, NRN1, OPRM1,
PFN2, SYT12, YWHAH

Genes annotated directly: involved in, IBA; IEA (4):
CHRNA4, CHRNB3, CHRNA5, CHRNA6

Further genes annotated to more specific terms (5):
FXR1 RAB3A FMR1 FBXL20 FXR2
